Organism: Caenorhabditis elegans
Source: WormBase anatomy annotations

Genes expressed here (5):
- egl-18 (Putative transcription factor egl-18): WBPaper00004833
- elt-6 (Transcription factor elt-6): WBPaper00040986; WBPaper00004833
- hcp-3 (Histone H3-like centromeric protein hcp-3): uncertain, WBPaper00005281
- hlh-2 (Helix-loop-helix protein hlh-2): WBPaper00002826
- nhr-2 (Nuclear hormone receptor family member nhr-2): uncertain, WBPaper00002779

Genes expressed here: WBPaper00040986 (21):
C25D7.10 cdc-5L ceh-21 ceh-43 cnd-1 dhhc-10 die-1 dpl-1 dsl-1 egl-27 elt-1 hlh-16 lin-26 myrf-2 nfyb-1 pbrm-1 R144.3 ref-1 saeg-2 sma-9 sup-37

Structure: ABalappap
embryonic cell
Identifier: WBbt:0006164
Parent terms: is a embryonic cell
